# renovascular hypertension

Organism: Homo sapiens
Source: Alliance of Genome Resources disease annotations
Evidence codes: IEA electronic annotation; IEP expression pattern

Hypertension due to RENAL ARTERY OBSTRUCTION or compression.

Associated genes (33):
- SLC9A1 (solute carrier family 9 member A1): marker via orthology, IEA based on Slc9a1 (Rno)
- SPP1 (secreted phosphoprotein 1): implicated via orthology, IEA based on Spp1 (Rno)
- CXCL10 (C-X-C motif chemokine ligand 10): implicated via orthology, IEA based on Cxcl10 (Rno)
- GJA1 (gap junction protein alpha 1): marker via orthology, IEA based on Gja1 (Rno)
- SRSF1 (serine and arginine rich splicing factor 1): marker via orthology, IEA based on Srsf1 (Rno)
- DYRK1A (dual specificity tyrosine phosphorylation regulated kinase 1A): marker via orthology, IEA based on Dyrk1a (Rno)
- CXCR3 (C-X-C motif chemokine receptor 3): implicated via orthology, IEA based on Cxcr3 (Rno)
- HDAC8 (histone deacetylase 8): marker via orthology, IEA based on Hdac8 (Rno)
- FN1 (fibronectin 1): implicated via orthology, IEA based on Fn1 (Rno)
- REN (renin): marker, IEP PMID:2240003
- NOS1 (nitric oxide synthase 1): marker via orthology, IEA based on Nos1 (Rno)
- ADRB1 (adrenoceptor beta 1): implicated via orthology, IEA based on Adrb1 (Rno)
- AVPR1A (arginine vasopressin receptor 1A): marker via orthology, IEA based on Avpr1a (Rno)
- PTGS1 (prostaglandin-endoperoxide synthase 1): implicated via orthology, IEA based on Ptgs1 (Rno)
- ACE (angiotensin I converting enzyme): implicated via orthology, IEA based on Ace (Rno)
- PDGFA (platelet derived growth factor subunit A): marker via orthology, IEA based on Pdgfa (Rno)
- SLC9A3 (solute carrier family 9 member A3): marker via orthology, IEA based on Slc9a3 (Rno)
- MPO (myeloperoxidase): marker via orthology, IEA based on Mpo (Rno)
- PTGER3 (prostaglandin E receptor 3): marker via orthology, IEA based on Ptger3 (Rno)
- GJA5 (gap junction protein alpha 5): marker via orthology, IEA based on Gja5 (Rno)
- CCND2 (cyclin D2): marker via orthology, IEA based on Ccnd2 (Rno)
- PRL (prolactin): marker via orthology, IEA based on Prl (Rno)
- CAMK2D (calcium/calmodulin dependent protein kinase II delta): marker via orthology, IEA based on Camk2d (Rno)
- ADM (adrenomedullin): marker, IEP PMID:15284680
- RELA (RELA proto-oncogene, NF-kB subunit): marker via orthology, IEA based on Rela (Rno)
- AGTR1 (angiotensin II receptor type 1): implicated via orthology, IEA based on Agtr1a (Rno) | marker via orthology, IEA based on Agtr1a (Rno), Agtr1b (Rno)
- LAMA2 (laminin subunit alpha 2): marker via orthology, IEA based on Lama2 (Rno)
- AGTR2 (angiotensin II receptor type 2): implicated via orthology, IEA based on Agtr2 (Rno)
- LCN2 (lipocalin 2): marker, IEP PMID:22923545
- HAVCR1 (hepatitis A virus cellular receptor 1): marker, IEP PMID:22923545
- EIF4G2 (eukaryotic translation initiation factor 4 gamma 2): marker via orthology, IEA based on Eif4g2 (Rno)
- G6PD (glucose-6-phosphate dehydrogenase): marker via orthology, IEA based on G6pd (Rno)
- CMA1 (chymase 1): marker via orthology, IEA based on Cma1 (Rno)

Identifier: DOID:1591
Synonyms: Goldblatt Hypertension; Goldblatt Syndrome; renal vascular hypertension
Parent terms: is a renal hypertension
